purine-rich negative regulatory element binding
Gallus gallus, Gene Ontology annotations

Binding to a 30-bp purine-rich negative regulatory element; the best characterized such element is found in the first intronic region of the rat cardiac alpha-myosin heavy chain gene, and contains two palindromic high-affinity Ets-binding sites (CTTCCCTGGAAG). The presence of this element restricts expression of the gene containing it to cardiac myocytes.

Identifier: GO:0032422
Parent terms: is a transcription cis-regulatory region binding
Aspect: molecular function
Evidence codes: IBA biological aspect of ancestor; IEA electronic annotation

Genes annotated directly (4):
- ELK3 (ELK3, ETS transcription factor): enables, IEA
- LOC107049543 (transcriptional activator protein Pur-beta-like): enables, IEA; IBA
- PURA (purine rich element binding protein A): enables, IEA; IBA
- PURG (purine rich element binding protein G): enables, IEA; IBA
